Organism: Homo sapiens
Source: Probes & Drugs

Targets (9):
- SCN3A (sodium voltage-gated channel alpha subunit 3): biochemical pActivity 4.96
- SCN9A (sodium voltage-gated channel alpha subunit 9): biochemical pActivity 7.96
- PPARG (peroxisome proliferator activated receptor gamma): biochemical pActivity 5.97; cellular pActivity 7.85
- SCN2A (sodium voltage-gated channel alpha subunit 2): biochemical pActivity 6.94
- SCN4A (sodium voltage-gated channel alpha subunit 4): biochemical pActivity 5.0
- SCN1A (sodium voltage-gated channel alpha subunit 1): biochemical pActivity 6.12
- SCN8A (sodium voltage-gated channel alpha subunit 8): biochemical pActivity 6.78
- SCN5A (sodium voltage-gated channel alpha subunit 5): biochemical pActivity 4.6
- PPARA (peroxisome proliferator activated receptor alpha): biochemical pActivity 6.54; cellular pActivity 7.64

Compound: PD189107
